Organism: Bos taurus
Source: Gene Ontology annotations
Aspect: biological process
Evidence codes: IBA biological aspect of ancestor; IEA electronic annotation

Genes annotated directly (2):
- PEMT (phosphatidylethanolamine N-methyltransferase): involved in, IEA; IBA
- LPCAT3 (lysophosphatidylcholine acyltransferase 3): involved in, IBA

Genes annotated directly: involved in, IEA (6):
CHPT1, APOA2, CEPT1, PCYT1B, CHKA, APOA1

Further genes annotated to more specific terms (2):
PCYT1A CHKB

GO term: phosphatidylcholine biosynthetic process
The chemical reactions and pathways resulting in the formation of phosphatidylcholines, any of a class of glycerophospholipids in which the phosphatidyl group is esterified to the hydroxyl group of choline.
Identifier: GO:0006656
Synonyms: phosphatidylcholine anabolism; phosphatidylcholine biosynthesis; phosphatidylcholine formation; phosphatidylcholine synthesis
Parent terms: is a phosphatidylcholine metabolic process; is a glycerophospholipid biosynthetic process
Child terms with annotated genes: CDP-choline pathway (4)
